Organism: Mus musculus
Source: miEAA, NPInter precursor

microRNAs (1):
mmu-mir-21a

microRNA set: NONMMUG010734
